GO term: dolichyl pyrophosphate Man9GlcNAc2 alpha-1,3-glucosyltransferase activity
Species: Candida albicans SC5314
Database: Gene Ontology annotations
Description: Catalysis of the addition of the first glucose residue to the lipid-linked oligosaccharide precursor for N-linked glycosylation; the transfer of glucose from dolichyl phosphate glucose (Dol-P-Glc) on to the lipid-linked oligosaccharide Man(9)GlcNAc(2)-PP-Dol.
Identifier: GO:0042281
Synonyms: dolichyl-P-Glc:Man9GlcNAc2-PP-dolichyl glucosyltransferase activity
Parent terms: is a dolichyl-phosphate-glucose-glycolipid alpha-glucosyltransferase activity
Aspect: molecular function
Evidence codes: IBA biological aspect of ancestor

Genes annotated directly (1):
- ALG6 (dolichyl-P-Glc:Man(9)GlcNAc(2)-PP-dolichol alpha-1,3-glucosyltransferase): enables, IBA
